Organism: Homo sapiens
Source: Harmonizome dataset Allen Brain Atlas Adult Human Brain Tissue Gene Expression Profiles
Set type: tissue
Association: gene-tissue associations by differential expression of gene across tissues
Measurement: gene expression by microarray

High expression (14):
- MGP (matrix Gla protein)
- LTK (leukocyte receptor tyrosine kinase)
- ZSCAN5B (zinc finger and SCAN domain containing 5B)
- SP8 (Sp8 transcription factor)
- HTR3B (5-hydroxytryptamine receptor 3B)
- NPPA (natriuretic peptide A)
- DMRT3 (doublesex and mab-3 related transcription factor 3)
- PDZD2 (PDZ domain containing 2)
- RASD1 (ras related dexamethasone induced 1)
- PTH2R (parathyroid hormone 2 receptor)
- EXO1 (exonuclease 1)
- SEC16B (SEC16 homolog B, endoplasmic reticulum export factor)
- CYP1B1-AS1 (CYP1B1 antisense RNA 1)
- PRPF19 (pre-mRNA processing factor 19)

Low expression (34):
- PRRX1 (paired related homeobox 1)
- INS (insulin)
- TRABD2B (TraB domain containing 2B)
- VAMP8 (vesicle associated membrane protein 8)
- CD48 (CD48 molecule)
- LRRC30 (leucine rich repeat containing 30)
- CXCR2P1 (C-X-C motif chemokine receptor 2 pseudogene 1)
- PALD1 (phosphatase domain containing paladin 1)
- RPL13A (ribosomal protein L13a)
- CA12 (carbonic anhydrase 12)
- FAM216B (family with sequence similarity 216 member B)
- CASP12 (caspase 12 (gene/pseudogene))
- CD44 (CD44 molecule (IN blood group))
- OR10H1 (olfactory receptor family 10 subfamily H member 1)
- MYD88 (MYD88 innate immune signal transduction adaptor)
- MSR1 (macrophage scavenger receptor 1)
- XKR8 (XK related 8)
- KCND1 (potassium voltage-gated channel subfamily D member 1)
- FAM167A-AS1 (FAM167A antisense RNA 1)
- CMC4 (C-X9-C motif containing 4)
- LOC439933
- CISH (cytokine inducible SH2 containing protein)
- AOC1 (amine oxidase copper containing 1)
- KRTAP10-7 (keratin associated protein 10-7)
- LINC02078 (long independently transcribed non-coding RNA 2078)
- RANBP3 (RAN binding protein 3)
- KRT34 (keratin 34)
- CDKN2A-AS1 (CDKN2A antisense RNA 1)
- NCKAP5L (NCK associated protein 5 like)
- DHTKD1 (dehydrogenase E1 and transketolase domain containing 1)
- LRP5 (LDL receptor related protein 5)
- CFAP47 (cilia and flagella associated protein 47)
- NCF1 (neutrophil cytosolic factor 1)
- IRF6 (interferon regulatory factor 6)

Gene list: superior temporal gyrus, left, inferior bank of gyrus
